Organism: Mus musculus
Source: Alliance of Genome Resources disease annotations
Evidence codes: IEA electronic annotation

Associated genes (1):
- Gpx4 (glutathione peroxidase 4): implicated via orthology, IEA based on GPX4 (Hsa)

Disease: spondylometaphyseal dysplasia Sedaghatian type
A spondylometaphyseal dysplasia characterized by neonatal lethality, severe metaphyseal chondrodysplasia with mild limb shortening, platyspondyly, delayed epiphyseal ossification, irregular iliac crests, pulmonary hemorrhage, severe hypotonia and cardiorespiratory problems that has material basis in homozygous or compound heterozygous mutation in the GPX4 gene on chromosome 19p13.3.
Identifier: DOID:0112298
Synonyms: Lethal Metaphyseal Dysplasia; Metaphyseal Chondrodysplasia, Congenital Lethal; Sedaghatian Chondrodysplasia; SMDS
Parent terms: is a autosomal recessive disease; is a spondylometaphyseal dysplasia
